negative regulation of fatty acid beta-oxidation
Sus scrofa, Gene Ontology annotations

Any process that stops, prevents, or reduces the frequency, rate or extent of fatty acid beta-oxidation.

Identifier: GO:0031999
Synonyms: down regulation of fatty acid beta-oxidation; down-regulation of fatty acid beta-oxidation; downregulation of fatty acid beta-oxidation
Parent terms: is a regulation of fatty acid beta-oxidation; is a negative regulation of fatty acid oxidation; is a negative regulation of lipid catabolic process
Regulates: negatively regulates fatty acid beta-oxidation
Aspect: biological process
Evidence codes: IEA electronic annotation

Genes annotated directly (1):
- ACACB (acetyl-CoA carboxylase beta): involved in, IEA
